Organism: Caenorhabditis elegans
Source: Alliance of Genome Resources disease annotations
Evidence codes: IEA electronic annotation

Associated genes (1):
- gab-1 (Gamma-aminobutyric acid receptor subunit beta): implicated via orthology, IEA based on GABRB2 (Hsa)

Disease: developmental and epileptic encephalopathy 92
A developmental and epileptic encephalopathy characterized by onset of seizures in infancy or early childhood, global developmental delay and variable intellectual disability that has material basis in heterozygous mutation in the GABRB2 gene on chromosome 5q34.
Identifier: DOID:0080471
Synonyms: DEE92; IECEE2; infantile or early childhood epileptic encephalopathy 2
Parent terms: is a autosomal dominant disease; is a developmental and epileptic encephalopathy
